Organism: Homo sapiens
Source: MSigDB C2, Enrichment Map gene sets

Genes (20):
- CCNB1 (cyclin B1)
- CCND1 (cyclin D1)
- CCND2 (cyclin D2)
- CCND3 (cyclin D3)
- CCNE1 (cyclin E1)
- CCNH (cyclin H)
- CDK1 (cyclin dependent kinase 1)
- CDK2 (cyclin dependent kinase 2)
- CDK4 (cyclin dependent kinase 4)
- CDK6 (cyclin dependent kinase 6)
- CDK7 (cyclin dependent kinase 7)
- CDKN1A (cyclin dependent kinase inhibitor 1A)
- CDKN1B (cyclin dependent kinase inhibitor 1B)
- CDKN2A (cyclin dependent kinase inhibitor 2A)
- CDKN2B (cyclin dependent kinase inhibitor 2B)
- CDKN2C (cyclin dependent kinase inhibitor 2C)
- CDKN2D (cyclin dependent kinase inhibitor 2D)
- RB1 (RB transcriptional corepressor 1)
- RBL1 (RB transcriptional corepressor like 1)
- TFDP1 (transcription factor Dp-1)

Pathway: BIOCARTA_CELLCYCLE_PATHWAY
